microRNA set: presynaptic active zone membrane
Species: Homo sapiens
Database: miEAA, miRPathDB GO Cellular component mature

microRNAs (2):
hsa-miR-3613-5p, hsa-miR-2054
